Gene list: Horseshoe kidney
Species: Homo sapiens
Database: Enrichr library Rare Diseases AutoRIF ARCHS4 Predictions
Set type: genes associated with a disease
Resource: https://amp.pharm.mssm.edu/geneshot/

Genes (200):
ABCC1, ABCD1, ACIN1, ACTN4, ADAR, AGPAT3, AKT1, ALB, ALDH4A1, AMBP, ANAPC2, ANKRD52, ANO6, ANXA11, APH1A, APOH, ARAP1, ARFGAP1, ARHGEF11, ARHGEF2, ASGR2, ATRN, ATXN2L, ATXN7L3, BAG6,
BCL3, C1RL, C2, C4A, C8A, CANT1, CAPN1, CAPNS1, CAPZB, CARM1, CCAR2, CDC42BPB, CENPB, CERS2, CFB, CHMP4B, CHPF2, CIC, CLCN7, CLPTM1, CLUH, CMTR1, COL18A1, CSNK1G2, CTDSP1,
CTDSP2, DCAF15, DLST, DNM2, EIF4G1, ELF4, ERF, ERGIC1, F11, FAM120A, FBRS, FGL1, FLII, FURIN, GAA, GAK, GANAB, GATAD2A, GJB1, GLUD1, GLYCTK, GNAI2, GNB2, GRINA, GRN,
H6PD, HDLBP, HNRNPUL1, IGF2R, IL13RA1, INF2, INPPL1, INTS1, ISY1-RAB43, ITIH3, KDM5C, KHNYN, KIAA2013, KLF16, LAMP1, LASP1, LRP10, LRP5, MAN2B1, MAPKAPK2, MAT1A, MBL2, MGAT1, MGAT4B, MINK1,
MLEC, MOGS, MVP, MYH9, MYO9B, NACC1, NAGLU, NCOR2, NDST1, NECTIN2, NFE2L1, NFKB2, NOMO1, NOP9, NR1H4, NR1I2, NUCB1, OGFR, ORMDL3, P4HB, PACSIN2, PAH, PBX2, PCK2, PCNX3,
PGAP6, PHRF1, PLCB3, PLXNB2, PNPLA6, POR, PPARD, PPP1R12C, PPP6R1, PRKCD, PRKCSH, PROC, PRRC2A, PTBP1, PTPN23, RAB35, RAB5C, RAPGEF1, REXO1, RRBP1, RUSF1, RXRA, SBNO2, SCAF1, SDF4,
SEC16A, SEC16B, SEC61A1, SELENOP, SEPHS2, SEPTIN9, SERPINA1, SERPINF2, SH3BP1, SH3BP5L, SLC12A4, SLC38A10, SLC39A14, SLC39A7, SLC4A2, SMG5, STAT6, SUPT6H, SURF4, SZRD1, TAOK2, TBC1D2B, TFE3, TGOLN2, TJP2,
TLN1, TM9SF4, TMBIM1, TMEM127, TMEM214, TMEM259, TMEM63B, TNFRSF1A, TNIP1, TPCN1, TRAF7, TRAPPC10, TRIM25, U2AF2, UBE2Z, UPF1, VASP, WDR1, WDR81, XAB2, ZC3H7B, ZDHHC5, ZDHHC7, ZNF865, ZYX
